# Sutton disease 2

Organism: Homo sapiens
Source: Enrichr library Rare Diseases GeneRIF Gene Lists
Set type: genes associated with a disease
Resource: https://www.ncbi.nlm.nih.gov/gene/about-generif

Genes (17):
ACE MMP2 TLR2 PON1 NLRP3 CD86 IL6 TIMP1 CD40 IL4 MMP9 IL10 HLA-DQB1 SOCS3 MEFV SOCS1 TLR4
